# PMC7832865-cancers-13-00350.nxml--2-OGD Type FGFR1

Organism: Homo sapiens
Source: Enrichr library Rummagene kinases
Set type: gene sets mined from supplementary tables of open-access papers
Resource: https://rummagene.com/

Genes (14):
- CASR (calcium sensing receptor)
- CDO1 (cysteine dioxygenase type 1)
- EGLN1 (egl-9 family hypoxia inducible factor 1)
- EGLN3 (egl-9 family hypoxia inducible factor 3)
- KDM4B (lysine demethylase 4B)
- KDM4C (lysine demethylase 4C)
- KDM5A (lysine demethylase 5A)
- KDM5B (lysine demethylase 5B)
- KDM5C (lysine demethylase 5C)
- KDM5D (lysine demethylase 5D)
- KDM6A (lysine demethylase 6A)
- KDM6B (lysine demethylase 6B)
- PHYH (phytanoyl-CoA 2-hydroxylase)
- TET2 (tet methylcytosine dioxygenase 2)

Study: PMC7832865
